Organism: Homo sapiens
Source: DSigDB
Evidence: approved drug, PubChem bioassay activity

Targets (6):
- MAP3K3 (mitogen-activated protein kinase kinase kinase 3)
- AR (androgen receptor): Potency 0.0168 uM; Ratio Potency (uM) 3.01065 uM; Potency 3.378 uM
- NR3C1 (nuclear receptor subfamily 3 group C member 1): IC50 0.00257 uM; Ratio Potency (uM) 0.00952052 uM
- CFTR (CF transmembrane conductance regulator)
- HIF1A (hypoxia inducible factor 1 subunit alpha): Potency 0.005 uM
- NFE2L2 (NFE2 like bZIP transcription factor 2): Potency 0.0146 uM; Potency 0.0184 uM

Compound: desoximetasone
